Organism: Gallus gallus
Source: miRDB v6.0
Method: targets predicted by MirTarget, scored from 50 to 100; a score above 80 is most likely real

Predicted targets, score 80 to 90 (149):
ADAM10, ADAMTS17, ADAMTS19, ADAMTS6, AP1AR, AP1S3, AP3S1, APLP2, ARHGAP24, ARNTL2, ATAD2B, ATP13A3, ATP2C1, ATXN1, BCAT1, BEGAIN, BGN, C6orf62, CACNB2, CDH11, CDH5, CDK17, CDK8, CEP55, CEP97,
CHKA, CNGA2, CNTN3, COL4A5, COPS8, CPEB4, CPED1, CPNE4, CSNK1G1, DGKQ, DIPK2A, DPH6, DTNA, DUSP1, DUSP5, E2F3, E2F8, EEF1AKMT1, EXOC2, EZH2, FADD, FAM126B, FAM222A, FBXL2, FBXL3,
FN1, FOXI1, FRY, G3BP1, GCLC, GGPS1, GLI3, GORASP2, GPR171, GRHL2, HEY2, INO80D, IPO8, KCNJ15, KLF3, LIN28B, MANEA, MARCHF5, MEF2A, MET, MFSD6, MMP13, MOB4, MOSPD1, MSI2,
MSN, MSX1, MTMR2, MYCN, MYO1E, NDUFAF4, NEBL, NPSR1, NTNG1, NXNL2, OPTN, OSBP2, P4HA2, PAPPA, PAPSS1, PAQR3, PCDH18, PCDH7, PHF20L1, PI4K2B, PIK3CG, PIP5K1B, PKIB, PLRG1, POU2F1,
PPTC7, PROM1, PSTPIP1, PTCH1, PTN, PTPN3, RAB5A, RASA1, RASD2, RBBP7, RHOBTB1, RNF139, RNF146, RRAGC, RRP1B, RXFP1, SELENOT, SETD7, SLC1A1, SLC6A15, SMOC2, SORCS3, SPIA3, SSH1, STAU1,
STIM2, TAB2, TBC1D12, TBL1XR1, TDG, TGIF2, TLR16, TMCC1, TMEM65, TNPO1, TP53INP1, TRAF7, TRAPPC8, TTC39B, UBE2D1, UBE2D2, UNC79, ZBED4, ZC3H12B, ZCCHC24, ZFHX4, ZNF451, ZNF800, ZPBP1

Predicted targets, score 90 to 100 (106):
- RIOK2 (RIO kinase 2)
- LRRC1 (leucine rich repeat containing 1)
- SHISA6 (shisa family member 6)
- PBX3 (PBX homeobox 3)
- SIRT1 (sirtuin 1)
- UBR3 (ubiquitin protein ligase E3 component n-recognin 3 (putative))
- TRIM24 (tripartite motif containing 24)
- BMP2K (BMP2 inducible kinase)
- NID2 (nidogen 2)
- RBM25 (RNA binding motif protein 25)
- TET2 (tet methylcytosine dioxygenase 2)
- RREB1 (ras responsive element binding protein 1)
- UBA2 (ubiquitin like modifier activating enzyme 2)
- PLOD2 (procollagen-lysine,2-oxoglutarate 5-dioxygenase 2)
- TNFRSF1A (TNF receptor superfamily member 1A)
- EMP1 (epithelial membrane protein 1)
- BZW1 (basic leucine zipper and W2 domains 1)
- COL18A1 (collagen, type XVIII, alpha 1)
- AFAP1 (actin filament associated protein 1)
- TSPAN17 (tetraspanin 17)
- TAB3 (TGF-beta activated kinase 1/MAP3K7 binding protein 3)
- DNAAF9 (dynein axonemal assembly factor 9)
- PIK3CB (phosphatidylinositol-4,5-bisphosphate 3-kinase catalytic subunit beta)
- JAK1 (Janus kinase 1)
- ABHD17C (abhydrolase domain containing 17C)
- STRN3 (striatin 3)
- INPP5B (inositol polyphosphate-5-phosphatase B)
- ZDHHC6 (zinc finger DHHC-type containing 6)
- MAPK4 (mitogen-activated protein kinase 4)
- WSB1 (WD repeat and SOCS box containing 1)
- MAP3K13 (mitogen-activated protein kinase kinase kinase 13)
- AEBP2 (AE binding protein 2)
- STC1 (stanniocalcin 1)
- TLE1 (transducin like enhancer of split 1)
- ATXN1L (ataxin 1 like)
- GNPDA2 (glucosamine-6-phosphate deaminase 2)
- PPP1CA (protein phosphatase 1 catalytic subunit alpha)
- PAK2 (p21 (RAC1) activated kinase 2)
- DCBLD2 (discoidin, CUB and LCCL domain containing 2)
- PPP2R5E (protein phosphatase 2 regulatory subunit B'epsilon)
- MBNL3 (muscleblind like splicing regulator 3)
- MKL2 (MKL1/myocardin like 2)
- WWTR1 (WW domain containing transcription regulator 1)
- GALNT1 (polypeptide N-acetylgalactosaminyltransferase 1)
- MBNL1 (muscleblind like splicing regulator 1)
- ADAMTS3 (ADAM metallopeptidase with thrombospondin type 1 motif 3)
- ZBTB18 (zinc finger and BTB domain containing 18)
- PTPN9 (protein tyrosine phosphatase, non-receptor type 9)
- NOVA1 (NOVA alternative splicing regulator 1)
- TGIF1 (TGFB induced factor homeobox 1)
- BBX (BBX, HMG-box containing)
- CTDSPL2 (CTD small phosphatase like 2)
- AFDN (afadin, adherens junction formation factor)
- MAN2A1 (mannosidase alpha class 2A member 1)
- SLC20A2 (solute carrier family 20 member 2)
- PDXDC1 (pyridoxal dependent decarboxylase domain containing 1)
- GABPB1 (GA binding protein transcription factor beta subunit 1)
- RAB11FIP4 (RAB11 family interacting protein 4)
- RAB1B (RAB1B, member RAS oncogene family)
- CCNT2 (cyclin T2)
- FOS (Fos proto-oncogene, AP-1 transcription factor subunit)
- MAP3K9 (mitogen-activated protein kinase kinase kinase 9)
- MGAT4A (alpha-1,3-mannosyl-glycoprotein 4-beta-N-acetylglucosaminyltransferase A)
- PURA (purine rich element binding protein A)
- SULT4A1 (sulfotransferase family 4A member 1)
- STX16 (syntaxin 16)
- WAPL (WAPL cohesin release factor)
- PHF6 (PHD finger protein 6)
- LOC422106 (uncharacterized LOC422106)
- BTBD3 (BTB domain containing 3)
- SLC12A2 (solute carrier family 12 member 2)
- SMARCA2 (SWI/SNF related, matrix associated, actin dependent regulator of chromatin, subfamily a, member 2)
- IQSEC1 (IQ motif and Sec7 domain 1)
- ABHD17B (abhydrolase domain containing 17B)
- FHL5 (four and a half LIM domains 5)
- ADAMTSL3 (ADAMTS like 3)
- PDS5B (PDS5 cohesin associated factor B)
- ZCCHC2 (zinc finger CCHC-type containing 2)
- CYP2C23b (cytochrome P450 family 2 subfamily C member 23b)
- TSHZ3 (teashirt zinc finger homeobox 3)
- HIPK3 (homeodomain interacting protein kinase 3)
- KLHL14 (kelch like family member 14)
- ELOVL5 (ELOVL fatty acid elongase 5)
- XKR6 (XK related 6)
- ROCK2 (Rho associated coiled-coil containing protein kinase 2)
- SNN (stannin)
- ADAM12 (ADAM metallopeptidase domain 12)
- TES (testin LIM domain protein)
- TOP1 (DNA topoisomerase I)
- DDAH1 (dimethylarginine dimethylaminohydrolase 1)
- RRAS (related RAS viral (r-ras) oncogene homolog)
- HTRA3 (HtrA serine peptidase 3)
- ATP1B1 (ATPase Na+/K+ transporting subunit beta 1)
- EPHA5 (EPH receptor A5)
- MAGI3 (membrane associated guanylate kinase, WW and PDZ domain containing 3)
- FBN2 (fibrillin 2)
- MAP3K4 (mitogen-activated protein kinase kinase kinase 4)
- EPB41L5 (erythrocyte membrane protein band 4.1 like 5)
- ZEB1 (zinc finger E-box binding homeobox 1)
- GNG10 (G protein subunit gamma 10)
- ZBTB21 (zinc finger and BTB domain containing 21)
- KIF7 (kinesin family member 7)
- CDYL (chromodomain Y-like)
- SPATA2 (spermatogenesis associated 2)
- LIFR (LIF receptor subunit alpha)
- ADGRG6 (adhesion G protein-coupled receptor G6)

Transcript models since retired from RefSeq, score 80 or more (197):
XM_003640755, XM_003641234, XM_003642990, XM_004935234, XM_004935725, XM_004938282, XM_004938814, XM_004938815, XM_004941185, XM_004941735, XM_004941881, XM_004941906, XM_004943828, XM_004944560, XM_004945071, XM_004947408, XM_004948291, XM_015275840, XM_015275962, XM_015275963, XM_015275967, XM_015276045, XM_015276224, XM_015276768, XM_015276902,
XM_015276904, XM_015276905, XM_015276908, XM_015276909, XM_015276910, XM_015277379, XM_015277715, XM_015278245, XM_015278246, XM_015278247, XM_015278248, XM_015278249, XM_015278253, XM_015278254, XM_015278255, XM_015278509, XM_015279343, XM_015279350, XM_015279361, XM_015279396, XM_015279914, XM_015280129, XM_015280132, XM_015280248, XM_015280274,
XM_015280276, XM_015280277, XM_015280279, XM_015280285, XM_015280286, XM_015281305, XM_015281385, XM_015281430, XM_015281556, XM_015281557, XM_015281561, XM_015281656, XM_015281720, XM_015281755, XM_015282600, XM_015282623, XM_015283021, XM_015283110, XM_015283526, XM_015283527, XM_015283863, XM_015283899, XM_015283950, XM_015283951, XM_015284080,
XM_015284174, XM_015284320, XM_015284322, XM_015284323, XM_015284324, XM_015284325, XM_015284326, XM_015284409, XM_015284444, XM_015284470, XM_015284514, XM_015284841, XM_015284845, XM_015284857, XM_015284905, XM_015284906, XM_015285552, XM_015285750, XM_015286046, XM_015286157, XM_015286389, XM_015286644, XM_015286645, XM_015286646, XM_015286647,
XM_015286649, XM_015286650, XM_015286651, XM_015286879, XM_015287054, XM_015287275, XM_015287276, XM_015287278, XM_015287280, XM_015287281, XM_015287551, XM_015287699, XM_015287743, XM_015287788, XM_015287789, XM_015287791, XM_015287792, XM_015287794, XM_015287892, XM_015287964, XM_015288129, XM_015288813, XM_015288854, XM_015289171, XM_015289465,
XM_015289467, XM_015289468, XM_015289726, XM_015290030, XM_015290031, XM_015290033, XM_015290136, XM_015290139, XM_015290140, XM_015290143, XM_015290144, XM_015290145, XM_015290147, XM_015290427, XM_015290428, XM_015290433, XM_015291426, XM_015291427, XM_015291907, XM_015291913, XM_015292114, XM_015292115, XM_015292263, XM_015292264, XM_015292444,
XM_015292499, XM_015292700, XM_015293455, XM_015293464, XM_015293465, XM_015293738, XM_015293739, XM_015293960, XM_015294019, XM_015294020, XM_015294021, XM_015294271, XM_015294274, XM_015294275, XM_015294276, XM_015294295, XM_015294558, XM_015295865, XM_015296049, XM_015296167, XM_015296168, XM_015296170, XM_015296171, XM_015296172, XM_015296173,
XM_015296176, XM_015296177, XM_015296178, XM_015296180, XM_015296182, XM_015296183, XM_015296185, XM_015297371, XM_015298544, XM_015298656, XM_015298931, XM_015300547, XM_015301124, XM_015301374, XM_015302242, XM_413733, XM_415687, XM_418589, XM_421333, XM_421853, XM_422865, XM_425086

microRNA: gga-miR-199-3p
